Sorghum bicolor: curated Gene Ontology annotations
Source: UniProt-GOA
Evidence codes: EXP inferred from experiment; IDA direct assay; IMP mutant phenotype; ISS sequence or structural similarity

cytoplasm (cellular component, GO:0005737)
- SORBI_3003G442400 (eIF-4F 25 kDa subunit): located in, ISS
- UGT85B1 (UDP-glucose:p-hydroxymandelonitrile O-glucosyltransferase): located in, EXP PMID:17706731

endoplasmic reticulum membrane (cellular component, GO:0005789)
- UGT85B1: located in, EXP PMID:17706731

extracellular region (cellular component, GO:0005576)
- Sb03g046810 (Cationic peroxidase SPC4): located in, EXP PMID:16650004

mitochondrial inner membrane (cellular component, GO:0005743)
- COX1 (Cytochrome c oxidase subunit 1): located in, ISS

nucleus (cellular component, GO:0005634)
- SORBI_3003G442400: located in, ISS

plasma membrane (cellular component, GO:0005886)
- SWEET1A (Bidirectional sugar transporter SWEET1a): located in, ISS
- SWEET2A (Bidirectional sugar transporter SWEET2a): located in, ISS

defense response to fungus (biological process, GO:0050832)
- y1 (Transcription factor Y1): involved in, IDA PMID:20083611; involved in, IDA; involved in, IDA PMID:25647576

defense response to virus (biological process, GO:0051607)
- SORBI_3003G442400: involved in, ISS

hydrogen peroxide catabolic process (biological process, GO:0042744)
- Sb03g046810: involved in, IDA PMID:16650004

lignin metabolic process (biological process, GO:0009808)
- CYP73A33 (Trans-cinnamate 4-monooxygenase): involved in, IDA PMID:32332088

methylation (biological process, GO:0032259)
- EOMT (Eugenol O-methyltransferase): involved in, IDA PMID:17998204
- OMT3 (5-pentadecatrienyl resorcinol O-methyltransferase): involved in, IDA PMID:17998204

phlobaphene biosynthetic process (biological process, GO:0051559)
- y1: involved in, IMP; involved in, IMP PMID:20083611; involved in, IMP PMID:30911880

pigment accumulation in tissues (biological process, GO:0043480)
- y1: involved in, IMP PMID:10611384; involved in, IMP PMID:20083611; involved in, IMP PMID:30911880

pigment biosynthetic process involved in pigment accumulation (biological process, GO:0043477)
- y1: involved in, IDA PMID:25647576; involved in, IMP; involved in, IMP PMID:30911880

positive regulation of DNA-templated transcription (biological process, GO:0045893)
- y1: involved in, IDA PMID:16429259; involved in, IDA PMID:20083611

positive regulation of defense response to insect (biological process, GO:1900367)
- y1: involved in, IDA PMID:30911880

positive regulation of phytoalexin biosynthetic process (biological process, GO:0052322)
- y1: involved in, IDA PMID:25647576; involved in, IDA PMID:20083611; involved in, IDA PMID:30911880

protein-phytochromobilin linkage (biological process, GO:0017012)
- PHYB (Phytochrome B): involved in, IDA PMID:32366982; involved in, IDA PMID:28376244

translational initiation (biological process, GO:0006413)
- SORBI_3003G442400: involved in, ISS

4-hydroxyphenylacetaldehyde oxime monooxygenase activity (molecular function, GO:0050592)
- CYP71E1 (4-hydroxyphenylacetaldehyde oxime monooxygenase): enables, EXP PMID:26361733

ATP hydrolysis activity (molecular function, GO:0016887)
- AC1 (Actin-1): enables, ISS

DNA-binding transcription factor activity (molecular function, GO:0003700)
- y1: enables, IDA PMID:16429259; enables, IDA PMID:20083611

NADPH-hemoprotein reductase activity (molecular function, GO:0003958)
- CPR (NADPH--cytochrome P450 reductase): enables, IDA PMID:32332088

O-methyltransferase activity (molecular function, GO:0008171)
- EOMT: enables, IDA PMID:17998204
- OMT3: enables, IDA PMID:17998204

RNA binding (molecular function, GO:0003723)
- SORBI_3003G442400: enables, ISS

S-adenosylmethionine-dependent methyltransferase activity (molecular function, GO:0008757)
- EOMT: enables, IDA PMID:17998204
- OMT3: enables, IDA PMID:17998204

calcium ion binding (molecular function, GO:0005509)
- Sb03g046810: enables, IDA PMID:16650004; enables, IDA PMID:26666777

cyanohydrin beta-glucosyltransferase activity (molecular function, GO:0047792)
- UGT85B1: enables, EXP PMID:10585420; enables, EXP PMID:4416442; enables, EXP PMID:12946413

cytochrome-c oxidase activity (molecular function, GO:0004129)
- COX1: enables, ISS

heme binding (molecular function, GO:0020037)
- Sb03g046810: enables, IDA PMID:16650004; enables, IDA PMID:26666777
- CYP73A33: enables, IDA PMID:32332088

lactoperoxidase activity (molecular function, GO:0140825)
- Sb03g046810: enables, EXP PMID:16650004

peroxidase activity (molecular function, GO:0004601)
- Sb03g046810: enables, IDA PMID:16650004

sequence-specific DNA binding (molecular function, GO:0043565)
- y1: enables, IDA PMID:16429259; enables, IDA PMID:20083611

trans-cinnamate 4-monooxygenase activity (molecular function, GO:0016710)
- CYP73A33: enables, IDA PMID:32332088

translation initiation factor activity (molecular function, GO:0003743)
- SORBI_3003G442400: enables, ISS

tyrosine N-monooxygenase activity (molecular function, GO:0050370)
- CYP79A1 (Tyrosine N-monooxygenase): enables, EXP PMID:7876084; enables, EXP PMID:26361733
